Organism: Schizosaccharomyces pombe
Source: PomBase single-locus phenotype annotations

Genes whose perturbation gives this phenotype (5):
- grc3 (polynucleotide kinase Grc3): grc3-7 (unknown, Not assayed or wild type, Northern assay) PMID:21385875
- dis3 (3'-5' exoribonuclease subunit Dis3): dis3+ (wild_type, Knockdown, transcript expression level) PMID:31294478
- gar2 (nucleolin): gar2deltaGAR (partial_amino_acid_deletion, Not assayed or wild type, Other) PMID:9693363; gar2deltaNterm (partial_amino_acid_deletion, Not assayed or wild type, Other) PMID:9693363
- sen1 (helicase Sen1): sen1delta (deletion, transcript expression level) PMID:31294478
- psk1 (serine/threonine protein kinase S6K family Psk1): psk1delta (deletion, transcript expression level) PMID:37913773

Phenotype: normal mature 18S rRNA level
A cell phenotype observed in the vegetative growth phase of the life cycle in which the amount of 18S ribosomal RNA measured in a cell is normal (i.e. indistinguishable from wild type).
Identifier: FYPO:0001134
Synonyms: normal mature 18S rRNA level during vegetative growth; normal mature 18S rRNA transcript level
Parent terms: is a normal rRNA or precursor level
